GO term: DNA-binding transcription activator activity, RNA polymerase II-specific
Species: Candida dubliniensis CD36
Database: Gene Ontology annotations
Description: A DNA-binding transcription factor activity that activates or increases transcription of specific gene sets transcribed by RNA polymerase II.
Identifier: GO:0001228
Synonyms: RNA polymerase II transcription regulatory region sequence-specific DNA binding transcription factor activity involved in positive regulation of transcription; transcriptional activator activity, RNA polymerase II transcription regulatory region sequence-specific DNA binding
Parent terms: is a DNA-binding transcription factor activity, RNA polymerase II-specific; is a DNA-binding transcription activator activity
Aspect: molecular function
Evidence codes: IEA electronic annotation

Genes annotated directly: enables, IEA (6):
- CAP1 (DNA-binding transcription factor)
- HAP3 (Hap3p)
- RFX1 (Rfx1p)
- SKN7 (kinase-regulated stress-responsive transcription factor)
- SWI6 (transcriptional regulator)
- ZCF19 (Zcf19p)
